Organism: Homo sapiens
Source: Harmonizome dataset NURSA Protein Complexes
Set type: protein complex
Association: protein-protein complex associations by identification of protein in complex recovered using IP-MS
Measurement: protein complex by immuno-precipitation followed by mass spectrometry

Genes (115):
ACTBL2 ACTC1 ACTG1 AHNAK ALYREF ATOSA BMERB1 BOD1L1 CALM2 CALML3 CAPRIN1 CCAR1 CCNT1 CHD4 CHST7 CLTC CSTA DDX17 DDX52 DYNC1H1 EEF1A1 ELAVL1 ENO1 EP400 EXOC8
FBN1 FIP1L1 FLG2 FLNA FLYWCH1 FUBP1 G3BP1 G3BP2 GAPDH GATAD2B GNL3L H2BC17 HDAC2 HK1 HNRNPA1 HNRNPA1L2 HNRNPA2B1 HNRNPA3 HNRNPAB HNRNPC HNRNPD HNRNPF HNRNPH1 HNRNPK HNRNPM
HNRNPR HNRNPU HNRNPUL2 HSPA1A HSPA1L HSPA5 HSPA6 HSPA8 HSPA9 ILF2 KIFC1 KPNA2 LCN2 LMNA MAD1L1 MATR3 MED31 MKI67 NFATC2IP NONO NPM1 NUGGC NUMA1 PCBP1 PCBP2
PKM POLR3A PUF60 RAD50 RAVER1 RBBP8 RBM14 RBMX RFC2 RFC3 RIF1 RPLP2 RPS27A RUFY3 RUVBL2 S100A7 S100A7A S100PBP SAMD1 SBSN SF3B2 SF3B3 SFPQ SLF2 SMARCA4
SMARCC1 SMARCC2 SPTAN1 SPTBN1 SYNCRIP TARDBP TEC TMPO TP53BP1 TPR TUBA3C TUBB TUBB4B UBC ZFR

Gene list: BL2151 (TPR)
